fibromyalgia
Homo sapiens, Harmonizome dataset GeneRIF Biological Term Annotations

A chronic disorder of unknown etiology characterized by pain, stiffness, and tenderness in the muscles of neck, shoulders, back, hips, arms, and legs. Other signs and symptoms include headaches, fatigue, sleep disturbances, and painful menstruation. (Experimental Factor Ontology, EFO_0005687)

Set type: biological term
Association: gene-biological term associations from literature-supported statements describing functions of genes
Measurement: association by literature curation

Genes (41):
- ADRA1A (adrenoceptor alpha 1A)
- ADRB2 (adrenoceptor beta 2)
- ADRB3 (adrenoceptor beta 3)
- APOE (apolipoprotein E)
- BDNF (brain derived neurotrophic factor)
- CCL2 (C-C motif chemokine ligand 2)
- COMT (catechol-O-methyltransferase)
- CXCL10 (C-X-C motif chemokine ligand 10)
- CXCL8 (C-X-C motif chemokine ligand 8)
- FMR1 (fragile X messenger ribonucleoprotein 1)
- GHRL (ghrelin and obestatin prepropeptide)
- GPX1 (glutathione peroxidase 1)
- HFE (homeostatic iron regulator)
- HTR2A (5-hydroxytryptamine receptor 2A)
- IGF1 (insulin like growth factor 1)
- IGFBP3 (insulin like growth factor binding protein 3)
- IL10 (interleukin 10)
- IL17A (interleukin 17A)
- IL1B (interleukin 1 beta)
- IL4 (interleukin 4)
- IL6 (interleukin 6)
- ITGAM (integrin subunit alpha M)
- LEP (leptin)
- MAOA (monoamine oxidase A)
- MAOB (monoamine oxidase B)
- MEFV (MEFV innate immunity regulator, pyrin)
- NCAM1 (neural cell adhesion molecule 1)
- NLRP3 (NLR family pyrin domain containing 3)
- NOS3 (nitric oxide synthase 3)
- NR3C1 (nuclear receptor subfamily 3 group C member 1)
- NR3C2 (nuclear receptor subfamily 3 group C member 2)
- OPRM1 (opioid receptor mu 1)
- PON1 (paraoxonase 1)
- SCN9A (sodium voltage-gated channel alpha subunit 9)
- SELL (selectin L)
- SERPINA1 (serpin family A member 1)
- SLC6A4 (solute carrier family 6 member 4)
- SOD2 (superoxide dismutase 2)
- STK11 (serine/threonine kinase 11)
- TNF (tumor necrosis factor)
- TSC22D3 (TSC22 domain family member 3)
